Compound: PD231649
Species: Homo sapiens
Database: Probes & Drugs

Targets (11):
- ALDH1A1 (aldehyde dehydrogenase 1 family member A1): biochemical pActivity 4.6
- CASP1 (caspase 1): biochemical pActivity 4.5
- CASP7 (caspase 7): biochemical pActivity 4.6
- HTT (huntingtin): biochemical pActivity 5.0
- KDM4E (lysine demethylase 4E): biochemical pActivity 4.45
- KMT2A (lysine methyltransferase 2A): biochemical pActivity 4.6
- LEF: biochemical pActivity 5.5
- MAPT (microtubule associated protein tau): biochemical pActivity 4.85
- MEN1 (menin 1): biochemical pActivity 4.6
- RORC (RAR related orphan receptor C): biochemical pActivity 4.45
- TGR: biochemical pActivity 4.3
